Organism: Homo sapiens
Source: Enrichr library Rare Diseases AutoRIF ARCHS4 Predictions
Set type: genes associated with a disease
Resource: https://amp.pharm.mssm.edu/geneshot/

Genes (200):
ACSL1, ACSM5, ADA2, ADORA2A, AGXT, AMPD3, AOAH, APOC1, APOC4-APOC2, APOL3, APOL6, ARAP1, ARHGAP30, ARID5A, ARPC1B, ARRB2, BCL3, C1QA, C1QC, C2, C3AR1, C8A, C8B, CCR1, CCR5,
CCRL2, CD14, CD163, CD274, CD4, CD40, CD48, CD53, CD68, CD86, CFB, CMPK2, CPB2, CREG1, CSF1R, CSK, CTSB, CTSH, CTSS, CTSZ, CYBA, CYP27A1, CYTH1, CYTH4, DHX58,
DOCK2, EHD1, ELF4, EMILIN2, EPSTI1, FCER1G, FCGRT, FERMT3, FLVCR2, FMNL1, FTL, GBP1, GBP2, GMIP, GPR132, GPR84, GPSM3, GRN, HAO1, HCK, HCLS1, HELZ2, HLA-A, HLA-B, HLA-DMB,
HLA-DPB1, HLA-DRB1, HLA-E, ICAM1, IFI30, IFI35, IFIH1, IL10RA, IL1RN, IL4R, IL6R, IRF1, IRF5, IRF7, IRF9, ISG20, ITGAX, ITIH1, ITIH4, LACTB, LAP3, LAPTM5, LCP1, LCP2, LGALS9,
LILRB1, LILRB2, LILRB3, LILRB4, LITAF, LSP1, LYN, MAN2B1, MAT1A, MGAT1, MMP19, MOB3C, MSC, MX1, MX2, MYD88, MYO1G, MYO9B, NCF1, NCF2, NCKAP1L, NFKB1, NFKB2, NFKBIE, NINJ1,
NLRC5, NOD2, NPL, OAS1, OAS2, OASL, OGFR, OSCAR, PARP10, PARP12, PARP14, PIK3AP1, PIK3R5, PILRA, PIM3, PLAUR, PLEKHO1, PLEKHO2, PLG, PPM1M, PPP1R18, PRKCD, PSAP, PTPN6, RAPGEF1,
RASSF5, RELB, RHOG, RIN3, RNF19B, RP5-966M1.6, RPS6KA1, RUNX3, SAMSN1, SBNO2, SDS, SH3BP1, SHFL, SIGLEC1, SIGLEC9, SLAMF1, SLAMF7, SLC15A3, SLC22A1, SLC2A2, SLC43A2, SOCS1, SPI1, SQOR, STAT5A,
STAT6, STX11, STXBP2, TAP1, TCIRG1, THEMIS2, TICAM1, TLR2, TNFAIP2, TNFAIP8, TNFRSF14, TNFRSF1B, TNIP1, TOM1, TRAF1, TRIM25, TYMP, TYROBP, UGT1A4, UNC93B1, VAV1, WAS, WIPF1, XXBAC-BPG116M5.17, ZC3H12A

Set: Autoimmune hepatitis
